# CAUCCCC

Organism: Homo sapiens
Source: miEAA, miRBase Seed family mature

microRNAs (1):
- hsa-miR-6729-3p
